Disease: Galloway-Mowat syndrome 8
Species: Homo sapiens
Database: Rat Genome Database disease ontology annotations
Description: A Galloway-Mowat syndrome characterized by impaired psychomotor development, poor overall growth with microcephaly, and early-onset progressive nephrotic syndrome associated with focal segmental glomerulosclerosis on renal biopsy that has material basis in homozygous mutation in the NUP133 gene on chromosome 1q42.
Identifier: DOID:0061291
Synonyms: GAMOS8
Parent terms: is a autosomal recessive disease; is a Galloway-Mowat syndrome
Evidence codes: IAGP association of genotype and phenotype

Genes annotated directly (1):
- NUP133 (nucleoporin 133): IAGP from ClinVar; IAGP from OMIM; IAGP from ClinVar PMID:25741868; 1 more
